DisGeNET Gene-Disease Associations
Organism: Homo sapiens
Source: Harmonizome
Gene-disease associations sourced from curated repositories, GWAS catalogues, animal models and the scientific literature

Mycobacterium Tuberculosis Meningitis: GC
Hepatic Amyloidosis: APOA1, LPA, SLC7A7, TNFRSF1A
  A form of amyloidosis that affects the liver. (Human Phenotype Ontology, HP_0012280)
Intracardiac Myxoma: PRKAR1A
Idiopathic Hypopituitarism: HESX1, LHX3, LHX4, POMC, PROP1
Gangliosidoses: GLB1, HEXA, HEXB, NPC1, OGA, PNP
Carcinoma Of Anal Canal: NME1, NQO1, SMUG1, TP53
Chromate Resistance (Disorder): CYP3A4, RAD18, TDP1, TGFBR1
Complex Regional Pain Syndrome I, Unspecified: ACE
Supratentorial Glioblastoma: EGFR, MGMT, NR4A1, STAT3
Generalized Hypopigmentation Of Hair: ACD, DKC1, PARN, RTEL1, TERT, TINF2
  Reduced pigmentation of hair diffusely. (Human Phenotype Ontology, HP_0011358)
Intermittent Explosive Disorder: DRD2, DRD3, FOSB, HTR1B
  An impulse control disorder that involves the episodic inability to control violent impulses with a disproportionate degree of aggressiveness. (Human Disease Ontology, DOID_12401)
Loss Of Skin Elasticity: MME
Drug Abuse Or Dependence: CCAR1
Thin Glomerular Basement Membrane Disease: COL4A3, COL4A4, COL4A5
Brain Embolism And Thrombosis: PLAT, PLAU
Pleurisy With Effusion: ADA
Drug Metabolism, Altered, Cyp2C8-Related: CYP2C8
Unilateral Multicystic Dysplastic Kidney: CDA, CDAN1, HNF1B
Squamous Cell Carcinoma, Keratinizing: BCL2, CDKN2A, CFAP97, PDLIM7, TP53
Rigidity And Multifocal Seizure Syndrome, Lethal Neonatal: ATM, BCL9L, BRAP, BRAT1, CFAP53, GJB2
Persistent Pulmonary Hypertension: ACE, AGT, AGTR1, CASR, EDN1, TRPC6
Herpetic Meningoencephalitis: IRF3, TBK1, TICAM1, TLR3, TRAF3, UNC93B1
Oral Herpes Simplex Infection: IFNL4
Microsporidiosis: HSPA4, METAP2, SLC6A19, TPI1
  An opportunistic mycosis that results_in systemic fungal infection in immunocompromised people, has_material_basis_in Microsporidia phylum members. (Human Disease Ontology, DOID_4271)
Aniridia, Atypical: PAX6
Anemia, Nonspherocytic Hemolytic, Due To G6Pd Deficiency: CASK, G6PD, IKBKG
Pulmonary Capillary Hemangiomatosis: CCND1, EIF2AK4, FOXF1, PDGFRB, VHL
Carcinoma In Situ Of Esophagus: DCC, EGFR, LZTS1, RNF6, TGFBR2, WWOX
Congenital Hypofibrinogenemia: ABCB11, COX8A, FCGRT, FGA, FGB, FGG
Pulmonary Alveolar Proteinosis, Congenital: CSF2, CSF2RA, CSF2RB, OAS1, SFTPB
